Organism: Mus musculus
Source: miEAA, GO Annotations indirect mature

microRNAs (2):
- mmu-miR-30b-3p
- mmu-miR-34b-5p

microRNA set: negative regulation of oxidative phosphorylation uncoupler activity (GO:2000276)
